Organism: Mus musculus
Source: miEAA, miRWalk GO mature

microRNAs (6):
- mmu-miR-124-3p
- mmu-miR-133a-3p
- mmu-miR-15a-5p
- mmu-miR-1a-3p
- mmu-miR-206-3p
- mmu-miR-362-5p

microRNA set: GO0008408 3 5 exonuclease activity
